# negative regulation of smooth muscle cell proliferation

Organism: Danio rerio
Source: Gene Ontology annotations
Aspect: biological process
Evidence codes: IBA biological aspect of ancestor; IEA electronic annotation

Any process that stops, prevents or reduces the rate or extent of smooth muscle cell proliferation.

Genes annotated directly (1):
- ptgir (prostaglandin I2 receptor): involved in, IBA; IEA

Identifier: GO:0048662
Synonyms: down regulation of smooth muscle cell proliferation; down-regulation of smooth muscle cell proliferation; downregulation of smooth muscle cell proliferation; negative regulation of SMC proliferation
Parent terms: is a negative regulation of cell population proliferation; is a regulation of smooth muscle cell proliferation
Regulates: negatively regulates smooth muscle cell proliferation
